SFMBT1
Homo sapiens, miEAA, NPInter mature

microRNAs (39):
- hsa-miR-106a-3p
- hsa-miR-106b-3p
- hsa-miR-1225-3p
- hsa-miR-1226-3p
- hsa-miR-125a-3p
- hsa-miR-129-2-3p
- hsa-miR-130a-3p
- hsa-miR-130b-3p
- hsa-miR-140-3p
- hsa-miR-17-3p
- hsa-miR-19a-3p
- hsa-miR-19b-1-5p
- hsa-miR-20a-3p
- hsa-miR-20b-3p
- hsa-miR-2114-3p
- hsa-miR-214-3p
- hsa-miR-301a-3p
- hsa-miR-301b-3p
- hsa-miR-3182
- hsa-miR-3666
- hsa-miR-4267
- hsa-miR-4295
- hsa-miR-4311
- hsa-miR-4328
- hsa-miR-454-3p
- hsa-miR-516a-3p
- hsa-miR-516b-3p
- hsa-miR-517c-3p
- hsa-miR-518a-3p
- hsa-miR-519a-3p
- hsa-miR-519b-3p
- hsa-miR-519c-3p
- hsa-miR-519d-3p
- hsa-miR-526b-3p
- hsa-miR-527
- hsa-miR-634
- hsa-miR-640
- hsa-miR-761
- hsa-miR-93-3p
